InterPro Predicted Protein Domain Annotations
Organism: Homo sapiens
Source: Harmonizome
Protein domains predicted for gene products based on sequence similarity to known domain signatures

## Peptidase A1, beta-site APP cleaving enzyme, BACE
Genes: BACE1, BACE2

## Superoxide dismutase, copper/zinc binding domain
Genes: CCS, SOD1, SOD3

## Cytochrome b558 alpha-subunit
Genes: CYBA

## HAD-superfamily hydrolase, subfamily IA, REG-2-like
Genes: HDHD3

## Tyrosine-protein kinase, non-receptor Jak3
Genes: JAK3

## Phosphoribosylglycinamide synthetase, N-terminal
Genes: GART

## Translation Initiation factor eIF- 4e-like domain
Genes: C11orf68, EIF4E, EIF4E1B, EIF4E2, EIF4E3

## Riboflavin kinase domain
Genes: RFK

## Haemoglobin, alpha
Genes: HBA1, HBM, HBQ1, HBZ

## Ku70/Ku80, N-terminal alpha/beta
Genes: XRCC5, XRCC6

## RNA helicase, ATP-dependent, SK12/DOB1
Genes: SKIC2, MTREX

## Transcription initiation factor IIA, gamma subunit, N-terminal
Genes: GTF2A2

## Solute carrier family 10 member 1
Genes: SLC10A1

## Hydroxymethylglutaryl-coenzyme A synthase, N-terminal
Genes: HMGCS1, HMGCS2

## Copper amine oxidase, N3-terminal
Genes: AOC1, AOC2, AOC3

## Serine incorporator 2
Genes: SERINC2

## EDG-3 sphingosine 1-phosphate receptor
Genes: S1PR3

## Cytochrome c oxidase subunit VIIa-related, mitochondrial
Genes: COX7A2L

## Ribosomal protein S2
Genes: MRPS2, RPSA

## WD repeat protein 55
Genes: WDR55

## Delta-sarcoglycan
Genes: SGCD

## Essential protein Yae1, N-terminal
Genes: LTO1, YAE1

## Transcriptional activator NFYC/HAP5 subunit
Genes: NFYC

## Learning associated protein 18-like
Genes: LLPH

## Phosphoglucose isomerase (PGI)
Genes: GPI

## Alcohol dehydrogenase, iron-type
Genes: ADHFE1

## Lysine-specific demethylase 6B
Genes: KDM6B

## Vanillyl-alcohol oxidase, C-terminal subdomain 2
Genes: D2HGDH, LDHD

## Thiamine pyrophosphate enzyme, central domain
Genes: HACL1, HACL2

## Alpha-N-acetylglucosaminidase, N-terminal
Genes: NAGLU

